diverticulitis of colon
Rattus norvegicus, Alliance of Genome Resources disease annotations

A colonic disease characterized by the formation and inflammation of diverticula within the colon wall.

Identifier: DOID:13254
Synonyms: colonic diverticular disease; colonic diverticulitis
Parent terms: is a colonic disease; is a diverticulitis; is a Colonic Diverticulosis
Evidence codes: IEA electronic annotation

Associated genes (2):
- Cd163 (CD163 molecule): marker via orthology, IEA based on CD163 (Hsa)
- Cd68 (Cd68 molecule): marker via orthology, IEA based on CD68 (Hsa)
